PMC4703580 F1
Homo sapiens, Enrichr library PFOCR Pathways 2023

Study: PMC4703580
Set type: genes read from a pathway figure of a published paper
Resource: https://pfocr.wikipathways.org/

Genes (9):
- TREM2 (triggering receptor expressed on myeloid cells 2)
- TRAF6 (TNF receptor associated factor 6)
- TAB3 (TGF-beta activated kinase 1 (MAP3K7) binding protein 3)
- MYD88 (MYD88 innate immune signal transduction adaptor)
- TIRAP (TIR domain containing adaptor protein)
- FOXO1 (forkhead box O1)
- SOCS1 (suppressor of cytokine signaling 1)
- TAB2 (TGF-beta activated kinase 1 (MAP3K7) binding protein 2)
- ATF3 (activating transcription factor 3)
